Relations of Homo sapiens NQO1 in curated interaction databases, through Pathway Commons

NQO1 interacts with ADH5 (BioGRID) [PMID 35831314]; ADK (BioGRID) [PMID 26344197]; AGR2 (BioGRID) [PMID 30575818]; AK4 (BioGRID) [PMID 31536960]; AKR1C3 (BioGRID) [PMID 35831314]; AKT1 (BioGRID) [PMID 31358653]; ANXA11 (BioGRID) [PMID 35831314]; ASS1 (BioGRID) [PMID 35831314]; BAG3 (BioGRID) [PMID 23824909]; BMI1 (IntAct) [PMID 34316702]; BRD4 (BioGRID) [PMID 32416067]; BROX (BioGRID) [PMID 35831314]; CAV1 (IntAct/BioGRID) [PMID 31980649]; CDC42 (BioGRID) [PMID 31478661]; CFL2 (BioGRID) [PMID 35831314]; CMBL (BioGRID) [PMID 35831314]; CRYZ (BioGRID) [PMID 35831314]; DAZAP1 (BioGRID) [PMID 26344197]; DCAF15 (BioGRID) [PMID 31452512]; DNAJB1 (HPRD) [PMID 11821413]; EZH2 (BioGRID) [PMID 36517590]; FN1 (BioGRID) [PMID 19738201]; FOS (BioGRID) [PMID 20498278]; FUBP3 (BioGRID) [PMID 26344197]; GALT (IntAct/BioGRID) [PMID 32296183].
NQO1 interacts with GOT1 (BioGRID) [PMID 26344197]; GOT2 (BioGRID) [PMID 35831314]; GPI (BioGRID) [PMID 35831314]; GRB2 (IntAct/BioGRID) [PMID 31980649]; HIF1A (BioGRID) [PMID 27320910, 27966538]; HSPA1A (HPRD) [PMID 11821413]; HSPA1B (HPRD) [PMID 11821413]; HSPA4 (BioGRID) [PMID 11821413]; ING1 (IntAct/BioGRID/HPRD) [PMID 18388957]; INPPL1 (BioGRID) [PMID 35271311]; ITGA4 (BioGRID) [PMID 22623428]; KEAP1 (IntAct) [PMID 34591642]; LAMB1 (BioGRID) [PMID 22939629]; LYPLAL1 (BioGRID) [PMID 35831314]; MAPT (IntAct) [PMID 35063084]; MB (BioGRID) [PMID 35831314]; MID1 (BioGRID) [PMID 33961781]; MKRN1 (BioGRID) [PMID 33961781]; MOV10 (BioGRID) [PMID 22658674]; NDUFS7 (IntAct/BioGRID) [PMID 24344204]; NFE2L2 (BioGRID) [PMID 24140708]; NIT2 (BioGRID) [PMID 35831314]; NME1 (BioGRID) [PMID 26344197]; NXF1 (BioGRID) [PMID 22658674]; PARK7 (BioGRID) [PMID 35831314].
NQO1 interacts with PARP1 (BioGRID) [PMID 24140708]; PEBP1 (BioGRID) [PMID 35831314]; PIK3C2A (BioGRID) [PMID 35271311]; POLDIP3 (BioGRID) [PMID 22939629]; PRDX6 (BioGRID) [PMID 35831314]; PRKN (BioGRID) [PMID 31358653]; PSMA6 (BioGRID) [PMID 22793692]; PSMD2 (BioGRID) [PMID 31842909]; PTGR1 (BioGRID) [PMID 35831314]; RAF1 (BioGRID) [PMID 36244648]; RPS10P5 (BioGRID) [PMID 22939629]; RPS19 (BioGRID) [PMID 22939629]; SH2D3C (IntAct/BioGRID) [PMID 31980649]; SIRT6 (BioGRID) [PMID 31842909]; SNAI1 (BioGRID) [PMID 37594082]; SOX2 (BioGRID) [PMID 34732716]; STUB1 (BioGRID) [PMID 21220432, 29091030]; TEK (BioGRID) [PMID 33961781]; TKFC (BioGRID) [PMID 35831314]; TNF (BioGRID) [PMID 27545878]; TOMM70 (IntAct) [PMID 36217030]; TP53 (DIP/BioGRID/HPRD) [PMID 12529318, 14634213, 26078718, 26540344]; TP73 (BioGRID) [PMID 28291250]; TPI1 (BioGRID) [PMID 35831314]; TRIM25 (BioGRID) [PMID 29117863].
NQO1 interacts with TRIM26 (BioGRID) [PMID 33869196]; TRIM67 (BioGRID) [PMID 36215168]; TST (BioGRID) [PMID 35831314]; UBE2D1 (BioGRID) [PMID 27733512]; VCAM1 (IntAct) [PMID 22623428]; VCP (BioGRID) [PMID 35562734]; YTHDF1 (BioGRID) [PMID 22939629]; ZRANB1 (BioGRID) [PMID 35944360].